Set: Malignant neoplasm of endometrium
Species: Homo sapiens
Database: Enrichr library DisGeNET
Set type: genes associated with a disease
Resource: https://www.disgenet.org

Genes (576):
ABCB1, ABCC1, ABCF2, ACKR3, ADAMTS1, ADH7, ADIPOQ, ADIPOR1, ADIPOR2, ADM, AFDN, AGPAT2, AGR2, AGTR1, AHR, AKR1B1, AKR1B10, AKR1C1, AKR1C3, AKT1, AKT2, ALCAM, AMH, AMHR2, APC,
APEX1, APRT, AQP1, AR, ARHGAP24, ARID1A, ARMC3, ARRB1, ASCL2, ASRGL1, ATAD2, ATF4, ATM, ATN1, ATR, AXIN1, BAD, BAX, BBS2, BCL2, BDNF, BHLHE41, BIRC3, BIRC5, BMI1,
BRAF, BRCA1, BRCA2, BRD2, BST2, BUB1B, C1GALT1C1, C1QBP, CADM1, CALB1, CAPN9, CASC2, CASP3, CASP7, CASP8, CAV1, CCDC54, CCL2, CCN1, CCN3, CCND1, CCNE1, CD163, CD24, CD274,
CD44, CD68, CD82, CDC42SE2, CDH1, CDH13, CDK4, CDK8, CDKN1A, CDKN1B, CDKN2A, CGA, CGB3, CGB5, CGB8, CGRRF1, CHEK1, CHEK2, CIRBP, CLDN3, CLDN4, COL11A2, COMMD3-BMI1, COMT, COPZ2,
COX8A, CREBBP, CRISP2, CRP, CSF1, CSF1R, CSF2, CTBP2, CTCF, CTCFL, CTNNB1, CTNNBIP1, CTNND1, CTSD, CUX1, CXCL1, CXCL11, CXCL12, CXCL2, CXCL8, CXCR4, CYP11A1, CYP17A1, CYP19A1, CYP1A1,
CYP1B1, CYP3A4, CYP4F3, DAB1, DAB2, DACH1, DCC, DCN, DCTN4, DDIT3, DDR1, DDT, DDX3X, DDX53, DGKA, DICER1, DKK3, DNMT3B, DROSHA, DUSP6, DYNLL2, EDN1, EDNRB, EGF, EGFR,
EGLN1, EGR1, EIF4E, ELAPOR1, EMP2, ENOSF1, ENTPD1, EP300, EPCAM, EPHA2, EPHB2, ERBB2, ERCC1, ERCC2, ERCC5, ERRFI1, ESR1, ESR2, ESRRA, ETV5, EZH2, EZR, F2R, F2RL3, FANCD2,
FBXW7, FGF1, FGF13, FGF2, FGF4, FGF7, FGFR2, FHIT, FLT4, FOS, FOXA1, FOXC1, FOXD3, FOXO1, FOXP3, FSD1, FSD1L, FSTL1, FTO, GABPA, GAS5, GATA4, GHRH, GHSR, GJB1,
GLI1, GNE, GNRH1, GNRHR, GORASP2, GPBAR1, GPER1, GPI, GRP, GSTM1, GSTP1, GSTT1, GTF2H1, H2AX, HAAO, HAND2, HCRT, HDAC9, HIF1A, HNF1B, HNF4A, HOXB13, HPR, HRAS, HSD17B1,
HSD17B2, HSD17B4, HSD17B6, HSD17B7, HSD3B1, HSD3B2, HSF1, HSP90AA1, HSPA5, HSPB3, HTC2, HTR1B, HTRA1, HTRA2, HTRA3, HYAL3, IFNB1, IGF1, IGF1R, IGF2, IGFBP1, IGFBP2, IGFBP3, IGFBP5, IGFBP6,
IGFBP7, IL13, IL17A, IL1A, IL1B, IL1RN, IL32, IL6, IL6R, IL6ST, INHBE, INSR, ITK, JAK1, JAZF1, JPH4, KCNH2, KCNMA1, KCNN4, KDM4A, KDM4B, KDR, KHDRBS1, KISS1, KISS1R,
KIT, KLF9, KLK4, KLLN, KRAS, KRT19, KRT20, L1CAM, LASP1NB, LCN2, LEF1, LEP, LEPR, LINC-ROR, LLGL1, LPAR2, LPXN, LRG1, LRPPRC, LTA, MACROD1, MAL, MAP3K1, MAPK1, MAPK3,
MARCKSL1, MAX, MBD2, MC4R, MCL1, MDM2, MDM4, MECP2, MET, MGMT, MIR106B, MIR1202, MIR124-2, MIR129-2, MIR130B, MIR134, MIR145, MIR148A, MIR152, MIR155, MIR183, MIR200B, MIR200C, MIR204, MIR205,
MIR214, MIR299, MIR31, MIR34A, MIR34B, MIR34C, MIR410, MIR490, MIR503, MIR505, MIR618, MIR663A, MIR944, MIR98, MLH1, MLH3, MMP1, MMP2, MMP26, MMP3, MMP7, MMP9, MRC1, MRE11, MSH2,
MSH3, MSH6, MSMB, MSN, MST1, MT-CO2, MT1E, MTDH, MTHFR, MTOR, MUC16, MUC20, MUC4, MUTYH, NBN, NBR1, NCOA1, NCOA2, NDC80, NDRG1, NEDD4, NEU1, NEURL1, NFE2L2, NFKB1,
NID1, NME1, NOTCH1, NOTCH4, NPM1, NR1H2, NR1I2, NR3C1, NRIP1, NT5E, NTN1, NUP62, NUPR1, OGG1, OLFM4, OTUB1, P2RY2, PAEP, PAK1, PAK4, PARP1, PAWR, PAX2, PAX8, PCNA,
PDE7A, PDGFD, PDGFRB, PER1, PGR, PGRMC1, PIGR, PIK3CA, PIK3CB, PIK3CD, PIK3CG, PIK3R1, PIK3R2, PIWIL2, PKN1, PLAT, PLAU, PLG, PLXNA1, PMS1, PMS2, POLD1, POLE, PPARD, PPIA,
PPME1, PPP2R1A, PRAP1, PRB2, PRDM2, PRKCA, PRKDC, PRL, PRMT1, PROK1, PROM1, PRSS55, PSMD10, PSME3, PTEN, PTENP1, PTGER4, PTGES2, PTGS2, PWAR1, PWAR4, RAD21, RAP1GAP, RARB, RASSF1,
RB1, RBMX, RBMXP1, RBP1, RNU1-1, ROR1, ROR2, RPL10, RPL11, RPL22, RPL36A, RPS6KA6, RUNX1, S100A4, S100A6, SALL4, SATB2, SDC1, SEMA3F, SERPINE1, SERPINF1, SESN2, SGK1, SGSM3, SH2B3,
SHBG, SIRT1, SIRT2, SIRT3, SIRT4, SIRT5, SIRT6, SIRT7, SLC14A2, SLC22A3, SLC52A2, SMAD2, SMAD4, SMAD7, SNCG, SOAT1, SOCS2, SOX2, SOX4, SOX7, SP1, SPA17, SPAM1, SPARC, SPOP,
SPP1, SPZ1, SQSTM1, SRC, SRD5A2, SREBF1, SST, ST6GALNAC1, STAR, STARD13, STAT3, STC1, STK11, STMN1, SUFU, SULT1A1, SULT1E1, SUMO1, SUZ12, TAM, TBC1D9, TERC, TERF2, TERT, TET2,
TGFA, TGFB1, TGFBR2, THBS1, THBS2, THUMPD1, TICAM2, TIMP1, TIMP2, TLR9, TMED7, TMED7-TICAM2, TNFRSF11A, TNFRSF12A, TNFSF11, TNFSF12, TNFSF12-TNFSF13, TNK2, TNKS2, TP53, TP73, TRAM1, TRIM22, TRIM27, TSHZ1,
TUG1, TWIST1, TYMP, TYMS, UBE2N, UCN, UGT1A1, UGT2B17, UGT2B7, URI1, UTS2R, VCAN, VEGFA, VEGFB, VIM, VTRNA2-1, WFDC2, WLS, WNT10B, WWOX, XPA, XPC, YTHDC1, ZEB1, ZFHX3,
ZMYND10
